abnormal sinoatrial node conduction
Mus musculus, Mouse Genome Informatics, Mammalian Phenotype annotations of single-gene genotypes

anomaly in the generation or transfer of electrical impulses that trigger contraction of the atria and ventricles

Identifier: MP:0006142
Parent terms: is a abnormal impulse conducting system conduction
Child terms with annotated genes: abnormal P wave (24); sinoatrial block (7)

Genes whose perturbation gives this phenotype (18):
- Akap10 (A kinase anchor protein 10): Akap10<Gt(RRC139)Byg>/Akap10<Gt(RRC139)Byg> PMID:17485678
- Ank2 (ankyrin 2, brain): Ank2<tm1Bnt>/Ank2<+> PMID:20525877
- Cacna1d (calcium channel, voltage-dependent, L type, alpha 1D subunit): Cacna1d<tm1Jst>/Cacna1d<tm1Jst> PMID:10929716
- Cacna1g (calcium channel, voltage-dependent, T type, alpha 1G subunit): Cacna1g<tm1Hssh>/Cacna1g<tm1Hssh> PMID:16690884
- Camk2d (calcium/calmodulin-dependent protein kinase II, delta): Camk2d<tm1.1Mean>/Camk2d<tm1.1Mean> PMID:23426181
- Gnb5 (guanine nucleotide binding protein (G protein), beta 5): Gnb5<tm1Ck>/Gnb5<tm1Ck> PMID:20884879
- Hcn1 (hyperpolarization activated cyclic nucleotide gated potassium channel 1): Hcn1<tm2Kndl>/Hcn1<tm2Kndl> PMID:24218458
- Hcn2 (hyperpolarization-activated, cyclic nucleotide-gated K+ 2): Hcn2<tm1Ldw>/Hcn2<tm1Ldw> PMID:12514127
- Kl (klotho): Kl<kl>/Kl<kl> PMID:15037532
- Lamp2 (lysosomal-associated membrane protein 2): Lamp2<tm1.2Ces>/Y PMID:34459252
- Mmp7 (matrix metallopeptidase 7): Mmp7<tm1Lmm>/Mmp7<tm1Lmm> PMID:16769909
- Nkx2-5 (NK2 homeobox 5): Nkx2-5<tm2.1Mwc>/Nkx2-5<+> PMID:28352650; Nkx2-5<tm3.1Mwc>/Nkx2-5<+> PMID:28352650
- Popdc1 (popeye domain cAMP effector 1): Popdc1<tm1Tbd>/Popdc1<tm1Tbd> PMID:22354168
- Popdc2 (popeye domain containing 2): Popdc2<tm1Tbd>/Popdc2<tm1Tbd> PMID:22354168
- Prkag2 (protein kinase, AMP-activated, gamma 2 non-catalytic subunit): Prkag2<tm1.1Geno>/Prkag2<tm1.1Geno> PMID:29097735
- Rgs6 (regulator of G-protein signaling 6): Rgs6<tm1Lex>/Rgs6<tm1Lex> PMID:20864673
- Scn5a (sodium channel, voltage-gated, type V, alpha): Scn5a<tm1Care>/Scn5a<+> PMID:17145985; Scn5a<tm3(SCN5A*)Rdn>/Scn5a<tm3(SCN5A*)Rdn> PMID:21824921; Scn5a<tm1Clhh>/Scn5a<+> PMID:22287583; 2 more
- Tbx5 (T-box 5): Tbx5<tm1.1Jse>/Tbx5<+> PMID:16870172

Further genes annotated to more specific terms (23):
- Kcnq1 (potassium voltage-gated channel, subfamily Q, member 1)
- Lmna (lamin A)
- Mir1a-1 (microRNA 1a-1)
- Nup155 (nucleoporin 155)
- Mir208a (microRNA 208a)
- Des (desmin)
- Sp4 (trans-acting transcription factor 4)
- Tbx3 (T-box 3)
- Dmd (dystrophin, muscular dystrophy)
- Hnrnpa1 (heterogeneous nuclear ribonucleoprotein A1)
- Idua (iduronidase, alpha-L)
- Gja5 (gap junction protein, alpha 5)
- Rbm20 (RNA binding motif protein 20)
- Slc2a8 (solute carrier family 2, (facilitated glucose transporter), member 8)
- Fam13b (family with sequence similarity 13, member B)
- Gt(ROSA)26Sor (gene trap ROSA 26, Philippe Soriano)
- Dsg2 (desmoglein 2)
- Gsk3b (glycogen synthase kinase 3 beta)
- Xirp1 (xin actin-binding repeat containing 1)
- Ighmbp2 (immunoglobulin mu DNA binding protein 2)
- Gja1 (gap junction protein, alpha 1)
- Mto1 (mitochondrial tRNA translation optimization 1)
- Hopx (HOP homeobox)
